Poisoning
Mus musculus, Rat Genome Database disease ontology annotations

A condition or physical state produced by the ingestion, injection, inhalation of or exposure to a deleterious agent.

Identifier: DOID:9000046
Synonyms: Poisonings
Parent terms: is a Chemically-Induced Disorders
Child terms with annotated genes: toxic encephalopathy (212); substance-induced psychosis (100); Manganese Poisoning (16); Fluoride Poisoning (6); Heavy Metal Toxicity (2); Cadmium Poisoning (12); Bites and Stings (1); Plant Poisoning (4); Mercury Poisoning (8); Gas Poisoning (5); Carbon Tetrachloride Poisoning (12); Water Intoxication (2); Organophosphate Poisoning (5); Foodborne Diseases (4); Chemical and Drug Induced Liver Injury (476); Arsenic Poisoning (67); Lead Poisoning (13)
Further genes annotated only to more specific terms: 710
Evidence codes: IDA direct assay; ISO sequence orthology

Genes annotated directly (17):
- Abcb1a (ATP-binding cassette, sub-family B member 1A): ISO from CTD PMID:23562926
- Ache (acetylcholinesterase): ISO from CTD PMID:17098105; ISO PMID:19453088
- Alb (albumin): ISO from CTD PMID:10511253
- Bche (butyrylcholinesterase): ISO from CTD PMID:20176007
- Cdkn2a (cyclin dependent kinase inhibitor 2A): ISO from CTD PMID:20044985
- Cdkn2b (cyclin dependent kinase inhibitor 2B): ISO from CTD PMID:20044985
- Csf3 (colony stimulating factor 3 (granulocyte)): ISO from CTD PMID:15727166
- Cst3 (cystatin C): ISO from CTD PMID:22525860
- Cyp4f18 (cytochrome P450, family 4, subfamily f, polypeptide 18): ISO from CTD PMID:20036648
- Epo (erythropoietin): ISO from CTD PMID:15727166
- Gcg (glucagon): ISO from CTD PMID:7629900
- Gsk3b (glycogen synthase kinase 3 beta): ISO from CTD PMID:22975441
- Hand1 (heart and neural crest derivatives expressed 1): ISO from CTD PMID:21964422
- Il1a (interleukin 1 alpha): treatment, IDA PMID:1868253; ISO PMID:2258610
- Prkdc (protein kinase, DNA activated, catalytic polypeptide): ISO from CTD PMID:20036648
- Slc22a2 (solute carrier family 22 (organic cation transporter), member 2): ISO from CTD PMID:22525860
- Xirp1 (xin actin-binding repeat containing 1): ISO from CTD PMID:21964422
